GO term: 1-phosphatidylinositol 4-kinase activity
Species: Gallus gallus
Database: Gene Ontology annotations
Description: Catalysis of the reaction: a 1-phosphatidyl-1D-myo-inositol + ATP = a 1-phosphatidyl-1D-myo-inositol 4-phosphate + ADP + H+.
Identifier: GO:0004430
Synonyms: phosphatidylinositol 4-kinase activity; PI 4-kinase activity; PI4-kinase activity; PI4K; PI4K-alpha activity; PtdIns-4-kinase activity
Parent terms: is a phosphatidylinositol kinase activity
Aspect: molecular function
Evidence codes: IBA biological aspect of ancestor; IEA electronic annotation; ISS sequence or structural similarity

Genes annotated directly (4):
- PI4KB (phosphatidylinositol 4-kinase beta): enables, IEA; IBA
- PI4K2A (phosphatidylinositol 4-kinase type 2 alpha): enables, IEA; IBA
- PI4KA (phosphatidylinositol 4-kinase alpha): enables, IEA
- PI4K2B (phosphatidylinositol 4-kinase type 2 beta): enables, IEA; IBA; ISS
